# nucleoside phosphate catabolic process (GO:1901292)

Organism: Homo sapiens
Source: miEAA, GO Annotations indirect mature

microRNAs (3):
- hsa-let-7e-5p
- hsa-miR-215-5p
- hsa-miR-192-5p
